chorionic trophoblast cell development
Homo sapiens, Gene Ontology annotations

The process whose specific outcome is the progression of the chorionic trophoblast over time, from its formation to the mature structure. Cell development does not include the steps involved in committing a cell to a specific fate.

Identifier: GO:0060719
Parent terms: is a cell development; part of chorionic trophoblast cell differentiation
Aspect: biological process
Evidence codes: IEA electronic annotation

Genes annotated directly (1):
- ASCL2 (achaete-scute family bHLH transcription factor 2): involved in, IEA
